# cellular response to decreased oxygen levels

Organism: Bos taurus
Source: Gene Ontology annotations
Aspect: biological process
Evidence codes: ISS sequence or structural similarity

Any process that results in a change in state or activity of a cell (in terms of movement, secretion, enzyme production, gene expression, etc.) as a result of a stimulus reflecting a decline in the level of oxygen.

Genes annotated directly (1):
- PICK1 (protein interacting with PRKCA 1): involved in, ISS

Further genes annotated to more specific terms (46):
A0AAF6YHR7, A0AAF6ZDH4, ADO, AK4, ANGPT4, AQP1, ATF2, BBC3, CITED2, COXFA4L2, CPEB2, EGLN1, FABP1, FAM162A, GATA6, HIF1A, HIF3A, HP1BP3, MAPK1, MDM2, MGARP, MT3, MTOR, MYC, NDRG1,
NFE2L2, NGB, NKX3-1, NOP53, NOTCH1, OPRD1, P4HB, PDK1, PGK1, PMAIP1, PTGIS, PTGS2, SIRT1, SIRT2, SLC8A3, TERT, TGFB1, TIGAR, TWIST1, UBQLN1, VEGFA

Identifier: GO:0036294
Synonyms: cellular response to lowered oxygen levels
Parent terms: is a response to decreased oxygen levels; is a cellular response to oxygen levels
Child terms with annotated genes: cellular response to hypoxia (46)
